# response to L-ascorbic acid

Organism: Mus musculus
Source: Gene Ontology annotations
Aspect: biological process
Evidence codes: IEA electronic annotation; ISS sequence or structural similarity

Any process that results in a change in state or activity of a cell or an organism (in terms of movement, secretion, enzyme production, gene expression, etc.) as a result of an L-ascorbic acid (vitamin C) stimulus.

Genes annotated directly (4):
- Cat (catalase): involved in, IEA
- Gstp1 (glutathione S-transferase, pi 1): involved in, ISS
- Itga2 (integrin alpha 2): involved in, IEA
- Sod2 (superoxide dismutase 2, mitochondrial): involved in, IEA

Further genes annotated to more specific terms (1):
Lep

Identifier: GO:0033591
Synonyms: response to L-ascorbate; response to vitamin C
Parent terms: is a response to vitamin; is a response to monosaccharide
Child terms with annotated genes: cellular response to L-ascorbic acid (1)
